Organism: Homo sapiens
Source: Human Phenotype Ontology gene annotations

Genes with this phenotype in their diseases (5):
- BTK (Bruton tyrosine kinase): isolated growth hormone deficiency type III (OMIM:307200)
- IGHM (immunoglobulin heavy constant mu): autosomal recessive agammaglobulinemia 1 (OMIM:601495, 9/26)
- RAG1 (recombination activating 1): T-B-NK+  severe combined immunodeficiency due to complete RAG1/2 deficiency (ORPHA:331206, frequent)
- RAG2 (recombination activating 2): T-B-NK+  severe combined immunodeficiency due to complete RAG1/2 deficiency (ORPHA:331206, frequent)
- SP110 (SP110 nuclear body protein): Hepatic veno-occlusive disease-immunodeficiency syndrome (ORPHA:79124, frequent)

Phenotype: Recurrent enteroviral infections
Increased susceptibility to enteroviral infections as manifested by recurrent episodes of enteroviral infection.
Identifier: HP:0002743
Parent terms: is a Recurrent viral infections
Child terms with annotated genes: Enteroviral dermatomyositis syndrome (1)
